Organism: Mus musculus
Source: miEAA, MNDR precursor

microRNAs (41):
- mmu-mir-488
- mmu-mir-409
- mmu-mir-203
- mmu-mir-136
- mmu-mir-300
- mmu-mir-27b
- mmu-mir-30e
- mmu-mir-130b
- mmu-mir-181a-1
- mmu-mir-322
- mmu-mir-106b
- mmu-mir-154
- mmu-let-7i
- mmu-mir-93
- mmu-mir-598
- mmu-mir-217
- mmu-mir-33
- mmu-mir-15a
- mmu-mir-449a
- mmu-mir-574
- mmu-mir-879
- mmu-mir-376b
- mmu-mir-330
- mmu-mir-10a
- mmu-mir-206
- mmu-mir-135b
- mmu-mir-455
- mmu-mir-26b
- mmu-mir-331
- mmu-mir-30a
- mmu-mir-672
- mmu-mir-155
- mmu-mir-381
- mmu-mir-101a
- mmu-mir-339
- mmu-mir-501
- mmu-mir-297b
- mmu-mir-27a
- mmu-mir-668
- mmu-mir-542
- mmu-mir-320

microRNA set: Encephalomyelitis venezuelan equine
